Organism: Homo sapiens
Source: Probes & Drugs

Targets (4):
- OPRD1 (opioid receptor delta 1): cellular pActivity 5.3
- OPRL1 (opioid related nociceptin receptor 1): cellular pActivity 7.91
- OPRK1 (opioid receptor kappa 1): cellular pActivity 6.8
- OPRM1 (opioid receptor mu 1): cellular pActivity 6.51

Compound: PD090609
